Organism: Homo sapiens
Source: Enrichr library TISSUES Curated 2025 (part 1 of 6)
Set type: genes or proteins expressed in a tissue or cell type
Resource: https://tissues.jensenlab.org/Search

Genes (15988):
PSMA6, ACSL4, CPLX1, TGFB2, LMNTD2, ADSS2, GALNT2, RPRD1A, CCT6B, MOGAT3, MMP12, PTTG1IP, EXOG, HAUS8, ID1, BBOF1, AKR1B15, TMEM25, LRP10, SLC25A4, KLHL18, CABLES2, ABCB10, TMEM255A, SLC37A2,
LYG1, DEPTOR, FAM168B, ZBTB24, OLIG2, NOSIP, ZNF528, POLE2, DNAH2, PPIH, SS18L1, OTUD7A, PAQR8, HDAC8, ESYT1, TRIM26, CCDC9, KDM4D, ANKRD27, NOMO2, RPL15, RIDA, MAGEA10, PHYHIP, PSMD6,
CBX6, FBXO27, ADCY6, CERK, ARHGDIG, PLEKHA5, KANSL3, CYB5A, BIRC3, TSHR, SRSF7, IL6ST, DLX4, GABRA5, MANSC1, KLF5, FER1L5, APOBEC3C, PRKCZ, NODAL, ZNF25, FASTKD4, ETS2, NKX6-1, P2RY6,
PSG8, TLR4, TNFAIP2, PDLIM5, LYRM2, GRM3, OR8G1, NME5, LACTB, QSOX1, WDR62, PDGFD, OR5P2, CD96, CGN, GPR21, RGS6, TAF3, RBM42, SHC4, AGFG2, SMIM29, VPS51, STAT2, UBE2E3,
BRCA1, ZC4H2, CCNG2, TREX1, CNDP2, JAG2, STK17B, HTATIP2, CBFB, FYRD1, RBM38, ARHGAP30, DZANK1, CTC1, FAM131B, GMEB2, CCDC3, LXN, ALAS2, PEG3, GALNT3, LIN7B, XKRX, DNASE2B, PIGT,
ACBD4, MTA2, TRNT1, RHNO1, WDR73, CEACAM6, RAB4B, TMED10, KCNJ8, ZNF283, FBXO25, GPN1, SRFBP1, C1QL1, RBM19, LGI1, WNT11, PLAAT2, MBL2, GIMAP5, XCL2, IL12B, RHOBTB3, CYCS, YY1AP1,
WDSUB1, CCDC184, RTCA, CLSPN, KBTBD8, SLC9A4, LDB3, THY1, IQCE, FYN, LEFTY1, POFUT2, SEZ6L2, LLPH, PRDX4, PANK4, SGCD, PRR11, PCDHGB7, PJA1, TSPAN16, LCK, SHANK3, ZNF438, ZNF117,
SOX8, FAM120B, ZNF490, DYRK3, ANGPTL7, KRTAP9-9, ISG20L2, CUL7, NKX6-2, ATP11B, PDHA2, MAMDC4, LRRC4B, LIAS, NCOA1, DNTTIP2, CEP162, L3MBTL2, CHST6, ERBB2, DAAM2, ZSWIM2, NSA2, KDSR, SCAMP4,
MMP23B, OSBPL9, PMS2, CCR6, FAM111A, RNASEH2A, LILRB2, MEIOC, TARBP1, AGRN, SLC20A1, MERTK, ADIPOQ, ITIH1, RUNX3, ISM2, WWOX, DELE1, IFNL3, TIRAP, BTNL9, DCLRE1C, SULT4A1, PPP1R9A, NECAB3,
ARAP1, CNPY2, IL20RB, SWAP70, GOLIM4, ACOT12, NLRX1, TPGS1, PHF19, IFFO2, ASPHD1, PDE8A, TFE3, PNRC1, KIT, SGPP2, SLC5A1, METTL4, PRCC, SRRD, ERG28, ZSCAN5A, NPHP4, GRHPR, ZNF268,
NCALD, ZC3H7A, POLR2G, PAQR3, OTOF, TUBB2A, CST9, SNX1, NME4, EXO5, GMPPB, MYO7B, FXYD7, ACTL9, IL5RA, PSD4, BMS1, KDM6B, LAD1, ZNF662, EFR3A, TDRD1, AGAP9, TMEM126A, TRMT6,
CLIC4, RADIL, LAMA4, ZBED5, LARP4B, UXT, HDHD3, DNASE2, RAMAC, TMPRSS4, EHD2, NSD3, CSF1R, MUC16, ANKDD1A, TFPT, COPB1, UNC13A, SPSB3, CCNB3, ACAD11, LRRC34, IL27RA, HLF, JOSD1,
KRTAP1-3, GTF2A1, TPT1, HTRA3, BTRC, CALN1, INPP5K, ZNF570, POMGNT1, KIF26A, FN3K, TOGARAM2, HSF4, UGT2B15, GPATCH2, TCF21, MT1G, LIPH, MAGED4B, SPIDR, BAK1, FOCAD, BACH2, RACK1, NOL6,
MRE11, TMEM135, CPSF7, STKLD1, FUT1, NRG2, KNDC1, NECAP1, ZNF574, ENAH, DDAH1, LHFPL1, GAK, VGLL4, CABYR, AP1B1, USP4, PAPOLA, SGMS2, SRP72, MRPL17, CCDC191, CRH, RAB12, DNAJA3,
MBLAC2, RHOT1, EIF2S2, KRIT1, RGS20, CAMSAP3, TEDC2, NIPSNAP2, LEAP2, ZNF180, UPK3A, NAA38, ENDOV, RBFOX3, ABHD14B, LOXL3, ARMCX5-GPRASP2, MOSPD3, TSSC4, HIGD1B, PLXNB3, GAPDH, SSX2IP, MGAT4A, MYL9,
BTBD3, ZNF808, PGM2L1, NIPSNAP3B, METTL14, SCGN, NARS1, TNNI2, COA3, PWWP3B, UBE3C, DHX37, CR2, ZNF385A, YBX3, IRX4, ZNF3, ABCF2, PHF12, ABCE1, CCNJ, CALU, SMAGP, KRTAP13-1, BCO2,
MRGPRD, NOL12, HLA-B, SPRR2A, GCNT3, CSNK2A2, OCIAD1, RPS6KA1, PLPPR3, BCL7B, PGA4, TRIP11, SPZ1, PLA1A, FPGT-TNNI3K, GREB1L, FOXN2, ZNF668, CCDC57, AQP9, TRIM33, ADH7, PGPEP1, KCTD7, ADCY7,
HTRA1, ORC6, MAP3K3, CBY2, SMC4, KHDRBS1, ARHGEF2, GPR18, TRMT2B, HTR2B, HHEX, AP3B2, RNASE1, KIR2DL4, CCPG1, TANGO2, B4GALT3, CYRIB, ZSCAN29, ERMN, PHF20L1, CDC7, TTBK2, NELFCD, NETO1,
NDUFS1, TMEM186, HDLBP, XKR6, OSR2, RRP15, NUDCD2, SORBS1, ANXA2, SLC15A1, CCNL2, ZNF354C, VWCE, RALGAPB, ZBTB25, IFNG, UBOX5, PPP1CC, NSFL1C, ANKRD37, RCC1L, TPTE, SIK2, FUOM, CCDC117,
FLACC1, MYL11, CYSTM1, ALDH18A1, KLF13, RPL41, SSR3, MMP9, TBKBP1, CYP3A5, CHRND, FLNC, ZMYND19, ZNF654, RPS25, LDAH, MRPL47, LIN28A, CYP4F8, DRC11, QTRT2, COQ4, TBCE, BUB3, KCNB1,
SCMH1, NINL, ARL14, DNAI4, LARP4, AAGAB, PKP1, LTBP4, MED13L, CNOT2, ASTN2, DMTF1, NDUFB11, MAST3, ZNF157, KIF24, ARPC1A, CDK15, AP2M1, DDX46, PRDM5, ELP6, SAC3D1, ARVCF, CREB3L3,
CLEC18A, TCAF2, ERMP1, AFMID, ABI1, DSN1, MTERF1, PPFIA1, GLYATL2, RIMKLB, ADH1C, NOLC1, TRMT2A, LOC107987479, ACTG1, UBXN6, AGPAT1, QSER1, CWF19L1, GRIA3, GALR1, KCNE2, DTWD1, H2BC12, ZNHIT6,
TMEM69, STUM, ADAMTS9, OSCP1, PXYLP1, TXLNB, GEMIN7, TLN1, TRPC4, SIRPG, COG5, PHF7, SEMA4C, GPKOW, SP7, TEX29, CITED1, TCEA2, MLEC, KCNJ10, TERB2, ZNF224, NBAS, HS3ST1, IFNLR1,
BMPR1B, HDAC4, SGK1, PSMD1, MTFR1, NECTIN4, MRPS26, ZNF566, BTG4, CAPZA1, CCR5, NKX3-1, SUCNR1, AMDHD2, FAM50A, FCGR1A, TIPE3, ANKRD42, PURA, SPACA5, ZNF30, CEP120, CKMT2, SAMM50, BCAR3,
PERP, GABRB2, HAX1, ZNF79, HARS1, FBXW11, MSH5, RBM24, POPDC3, CRYBB1, RCVRN, PRSS55, ARHGAP45, CIBAR2, TMEM41B, MYL10, ZNF407, TEX9, TBR1, RGS9BP, ZFX, TENM1, MROH2B, RANGRF, DNAH1,
TRMT10A, CD55, ART3, RCN1, MIGA1, NPC2, PGRMC2, KRTAP10-11, MCF2, SPTB, TEAD2, MBOAT7, LIMK1, CHRNA1, GABPB1, RAB35, SCAMP2, LIPF, OIT3, TARBP2, CDK4, SIDT1, AK1, FBXO31, DGKE,
ZNF233, PDZK1IP1, TRIR, RIPK3, PMPCB, MAFG, BRWD1, PTPRJ, MAP2K7, KBTBD6, HLA-C, NPRL2, API5, ASF1A, RALYL, ZNF474, TMEM266, TACC1, HTR3C, MCM3AP, SPEM1, YARS2, LYSMD3, ARHGEF6, GARRE1,
OTOGL, TANC1, RAPGEF1, ABCA12, OGFOD3, HBE1, RAPGEFL1, NAP1L3, USP14, PRPS2, SREBF1, AP3B1, PMP22, TBC1D24, STIL, FMO4, THAP11, GFI1B, MRGPRF, MYO1H, CNEP1R1, SORBS3, PHC2, UACA, TRIM10,
ARHGAP23, FUCA1, CLPP, SPTAN1, PATE1, HYPK, SPANXA2, ETFA, NUS1, ULK1, CRLF1, SEC23IP, SMARCA2, RELN, AMPD3, CNNM1, ATG12, DNTT, RBM4B, SLC35B3, SLC35B2, FABP1, KIAA1586, PLPP4, CCL5,
UCHL5, SCGB1A1, CEP44, TRPT1, ITGB5, NUP54, THOC5, PUS10, PRRC2C, RHPN1, WDR5, ADAM29, ARID3A, PLEKHH3, TTC29, GOLGA7B, SEC14L1, ABCB11, FOXR1, ETNPPL, NCR3LG1, ST6GAL1, EFTUD2, ASB5, TMEM144,
OR5B2, DHFR2, LAGE3, METTL6, SLCO3A1, OR4M2B, SCG5, TRIM39, TMEM141, DDB1, PEX11B, SLC35F2, PREX1, ZNF69, NFKBID, METTL2B, KCNE5, TMEM109, IP6K3, NICN1, CFAP299, MCMBP, MANEA, NAIF1, TFAP4,
SRGN, SRPX2, LMLN, ACADS, MYBPC2, CAVIN2, UFSP1, CA1, COG7, TMPRSS11B, CCN6, MEDAG, CX3CR1, PARP14, ABCA8, PTPN23, ZNF782, PAQR4, MPV17L, ATP6V0A2, RECQL, CEP126, TMEM267, WBP2, RAB3D,
ISYNA1, TUBG1, FMN2, ABCB6, GXYLT1, ETNK1, RRP8, COMMD7, SERPINB8, SYNPO2, ZNF425, TAF1A, SHROOM3, GALM, MACC1, MAD2L1BP, ITGA10, ANKRD9, IMPACT, STIM1, FOXL2, OR8J1, GTSF1, ARRDC4, PPIE,
ASPA, CDC25C, REV1, LAS1L, MCU, VPS36, MATN4, TNFRSF10B, ZNF521, CD72, H1-0, DEFB125, MRPL23, SIPA1L2, A4GNT, SLC67A1, TMSB4Y, ILF3, NAP1L4, TFAP2C, PCSK1, RASAL1, DNMT1, KRABD2, RLBP1,
COL24A1, CSGALNACT2, NFKB2, FAM222B, WDR82, MSRB2, MYBPHL, STAU2, CLPSL1, MAP3K7, SEC61A2, NTAN1, RPF2, MTFR1L, TADA1, CYP46A1, EPB41L3, SMCO4, SHISA6, DEDD2, HOXA11, ADI1, USP21, FCHSD1, ANKRD35,
DMRTC1, HCN4, TACR1, ACADL, NDRG2, GPD2, KRT79, ATP13A3, CLTC, TMOD4, EDN2, FREM1, NCCRP1, ANKRD46, CSDE1, PRSS22, UBR4, COL13A1, SUGP2, LBX1, PTK6, BORCS6, NSD2, PDCD1LG2, MUTYH,
MKNK2, EFCAB3, PCDHGB6, BCL3, LYST, NOC2L, MED9, LMOD3, MGRN1, VPS37A, PLS1, CTAGE8, RNF187, LGALS3BP, BRSK2, RGS5, NF2, ZMYM1, CCNF, ARL6IP4, MAGEA12, MED4, NMRAL1, DCP1A, AMMECR1,
GK5, MGST2, SYTL5, SAFB2, VIPR1, WASF2, PLA2G2F, VPS35, PRPF40B, ZBTB20, DUSP19, RNASE12, IGLL1, ZPBP, HAMP, PPFIA2, ZNF708, AZU1, DAPK1, ZNF354A, ARHGAP24, ANKFN1, RFC5, OLFM3, HPS3,
NAA16, SMAD5, RASSF1, MAGI3, DYNLL1, PANK2, CD82, CRACR2A, ZNF793, NEK6, BRWD3, CAMSAP2, EPS8L1, PPDPF, MTX3, CFAP47, MAP3K20, TTYH1, AKAP12, PAPSS1, YOD1, AVPR1B, TTBK1, NDNF, CCDC85B,
JADE3, TSC22D1, INSIG1, TRPM4, SF3B2, MARF1, ANKS3, FAM161B, PPP3R1, ARHGDIA, SLC18B1, KDF1, SOX21, CINP, NDFIP2, BAHCC1, SRSF12, CMBL, KIF9, MAN2A2, FANCD2, GATB, ATRAID, METTL24, PHF1,
MBLAC1, ADRA1B, CSPG5, HMG20B, MAP2K2, BRIX1, CACNB4, TAL1, KDM7A, ENOPH1, CRTC1, KIF1C, HEATR5B, UTS2, EFCAB12, KLF12, RNF112, GPX4, UBQLN3, TIMM8A, DHRS2, ABRAXAS2, TOGARAM1, SLC16A12, KANSL2,
ZNF473, RPS29, DCT, PKP3, MCUR1, SLC8A1, ZNF772, APOBEC3F, ADCYAP1R1, IFNL2, UBXN2B, PWWP3A, PDE6C, KIF14, CH25H, KLHL24, MORC3, H2AC25, APOL1, NAPRT, UBE2I, MAB21L2, ARFGAP2, ACOX3, IFI16,
SNX21, SRP14, LSM11, OTC, LUZP4, ACR, PUSL1, DHRS7B, ISCA1, SP100, CLYBL, NRAS, ELOVL4, KLHL29, FAM81B, SERPINA9, EFEMP1, ARPC3, CDK3, ANAPC13, VMO1, NFE2L3, EMCN, ZMAT5, MAPRE3,
ARMC3, ZDBF2, WEE2, SLC16A10, CCN3, SLC39A8, TRAK1, ATP7B, TP53INP1, SNX7, GABRE, ADNP, RRN3, PARP15, WDR77, FSCN2, RPL7, GABRD, KRT2, TAFA2, KRTAP10-6, TRMT13, MRPS33, SMDT1, EGFL6,
LNX1, NMD3, RIMS4, DFFB, ZNF543, MYBPC3, CBLN1, NTM, PAX3, ATP1A2, ZNF783, ZBTB39, RNLS, STXBP5L, LPP, HINT1, FAN1, ODAM, TLCD1, GSX1, SURF2, ERI2, FAM234B, ATP8A2, CDO1,
ACTN4, H1-8, ZC3H11A, NIBAN2, GIN1, PPIL1, TIMM44, SNRPD2, NAA15, DEFB127, NCMAP, UQCC3, IGFBP5, COX6B1, HOXB2, MX1, SPRED1, MSH4, SLC6A2, ASH2L, BTC, ENPP7, RPP40, TOMM22, FGF22,
ABCD4, PARD6G, PARVB, PDCD6, COL18A1, TOMM40L, AK4, MATK, GCAT, CPE, ANO1, GSTK1, CD33, SCPEP1, FUT7, NABP1, GCM1, DENND4A, TOX2, TRARG1, SAMD10, COCH, GUCA2B, BAZ1B, PCDHGA9,
EPB41L1, SPDYE1, ZFHX4, TBC1D9B, PSG4, GCNA, HOMER2, KLHDC1, STRN3, NINJ2, SMIM30, IL11, SMOC1, CETN2, RPAP2, CRABP1, BICRA, TBC1D2B, TNFRSF12A, JUN, CSTL1, MYADM, NUP160, TRAM2, SLC52A1,
NRARP, KMT5A, IRF9, ERAS, KDR, ROM1, TBL1X, SIPA1L1, RIPK2, DRD1, SCN4B, PDE1B, ARHGAP39, PTBP2, APEX2, CFAP251, CD58, DPP6, ZKSCAN3, RBMXL2, SMIM7, TM4SF4, KBTBD7, TMEM91, SARAF,
PNOC, PAK1IP1, PVR, MPPED1, TAF11, EDN1, RBM25, CTSS, CEP128, ADGRF5, PDP2, HNRNPH3, MAST4, PLXNA1, IDI1, AKAP17A, UIMC1, ODAD4, GAMT, NT5C2, ZNF766, THSD7A, HEPN1, SEC22C, MTMR2,
TBC1D12, ASAH2B, GDPD5, TNNI3, SOX14, RTL8C, RAB6B, COL14A1, SRSF5, TRIM48, OR7A17, USP37, PPM1D, TMEM62, VMA22, OVCA2, OR4D1, CYP1A2, EVI2B, AGO4, RNF220, MUC2, RAB31, VPS41, PCDHA7,
PDCD2, F3, NETO2, ZNF775, AKAP14, TFDP1, PCSK4, ANXA4, CRELD1, TBC1D2, KHDC4, NFIL3, STAT1, ACTN3, HIBCH, ZNF518B, DFFA, FGD6, THTPA, BTN1A1, SEMA3C, FDXR, NTSR1, APOL4, DYRK2,
VAX1, UNC13D, CYB561D1, HID1, MCM8, MYO5A, CREBL2, NANOG, SEC24D, EIF2S3, CHMP4B, CETP, FCN2, CCNDBP1, RAB11FIP3, DOLK, AOC3, MYLK3, GREM1, NXPE2, ZGRF1, PAXIP1, OR5V1, RAD54B, MCHR2,
MBTPS1, TAC4, PDXDC1, NRK, PPM1J, SVBP, TIMM9, JADE1, CEND1, BCAS2, GASK1A, ARHGAP20, COL8A1, BORCS8, DDX1, PHRF1, CDK5, RDH13, MPG, IP6K2, DUSP28, RIPOR1, PTGDR, CHODL, ELOVL6,
NKD1, KIAA0040, MAGEB10, RAPGEF5, CDSN, ZNF506, JCAD, RPS13, PABIR3, CLCN5, CDC6, TP53TG3F, USP26, PHLPP2, CAPN13, MARCHF2, RAD52, SH2D1A, SGTA, MRPL14, CHMP5, MOB3B, INTS4, NLGN3, OPRD1,
TNRC6B, FOXN3, F12, ICAM4, PPEF1, BPIFB6, DAGLA, GPAT3, PRSS12, ALDH1L2, GPRASP2, MEP1B, BPGM, IKZF2, KRTAP20-1, GOLGA1, ACE2, XPA, TMEM132A, S100A7, YPEL1, VCL, NPEPPS, MXRA5, SEZ6,
RANBP10, GPR153, NEDD1, ARL8B, SLC7A10, ERC2, ZFYVE9, OR13J1, TIMELESS, PDS5A, EPHA6, DAPP1, ADAM28, LIF, PAOX, OR52N5, RAB30, TMEM44, PTPMT1, MAN1C1, FNIP2, SCUBE3, FOLR3, BAIAP2, SPESP1,
RHBDF1, NKX2-2, ZNF483, TCEAL5, INTS6, MS4A5, CEBPG, PNKD, TMEM102, NSRP1, ZNF28, FTHL17, PXDN, PRADC1, TBCD, TOP3A, SH3TC2, RAB33B, SLC35D4, ZC3H8, PSAPL1, DENND2C, SELL, ASB8, MNX1,
RBMS2, SMG8, TDRKH, GIMAP2, RELT, CGB5, CDCA5, ZNF675, RAB28, CASKIN1, TTC36, MLH3, CAPN5, CBFA2T3, EEF1E1, ICAM1, COG2, TFAP2A, NDRG1, DLST, AGTR2, ZFP42, ZNF414, PTGDR2, KCTD13,
MAN1A2, ANAPC16, DNAAF2, POFUT1, IL20, OR56A4, ASB7, ZNF155, SLC1A6, KIN, UBQLNL, GLOD4, SUV39H1, ALG1, ITPRIP, LDHD, SLIT2, AGXT2, CYP11B1, TRIM9, FTL, SAMD14, NAMPT, LRIG3, TGFBRAP1,
PCSK1N, SPIN4, PMM2, THBS4, SRC, SLA2, FHOD1, PEA15, TSTD1, WNK1, ZNF221, MYSM1, ANKRD53, UNC13C, PLCXD3, SERPINB3, RFT1, TMEM140, N4BP1, UBE2C, CARMIL1, KCTD17, NGDN, NUTF2, DNASE1L1,
CDC14A, SLC4A8, MRPL42, POLR3C, AMELY, PDIA5, KRTAP10-5, OR5A1, ZNF48, FPGT, MAP7, DDRGK1, CDY1B, H2AJ, ATG4C, SEC14L4, MASP1, ZNF181, PLSCR2, EYA4, CUX2, EOMES, TARS3, FASN, IQCJ-SCHIP1,
MRFAP1, USP9X, RAB40B, NEURL1, SHOX, CDC40, POMP, OR5K1, KRTAP10-4, RPS15A, SLC39A5, TCN2, HMBS, RUNX2, POLR2J2, WDR11, KCTD11, DCAF8, HS3ST4, NEIL3, TTC4, DNAJC6, H2AC20, HEXD, ETV6,
NLGN1, RPL10A, HFM1, ZNF234, CYP2C9, ZNF343, ZMAT4, MRPL13, DYNC1I2, TMEM86B, SMNDC1, ELMO2, TAF1, PSMB2, FSHR, ZNF35, PGBD5, GRID2, DHX15, OR6A2, KIAA1549L, GPC2, KRT35, FOSL1, NPPC,
DNAJC8, ST6GALNAC3, PRPF18, OTOA, SPPL3, ZNF396, CHRFAM7A, TRAPPC12, PLAGL1, SULF1, LETMD1, MARK2, DCD, CCSER2, STRIP1, NR2F2, KIAA0319L, OR13C5, TSSK2, ATP5PD, OAZ3, TRPC3, KRTAP4-2, FCGR2A, PNMA5,
DDI2, SCAND1, PTPN7, TMEM14B, HSD17B4, MUC1, HAUS5, IGFBP2, SCART1, OXLD1, RDH11, RAB3IL1, MRPS5, CCDC134, WAC, ZNF789, PDZD2, CYTH2, TSNAX, BLOC1S3, NSMCE3, CHST3, ALG8, ARL3, ICOSLG,
SPRR1B, DYNC1LI2, CP, LONP1, RABGGTA, UBE3D, AHSP, MAJIN, GNAI1, IWS1, ZNF189, PPWD1, SMN2, CRIP2, STK16, LCNL1, SARNP, HLA-A, LPL, TADA3, FEV, TRIM56, EPPK1, CATSPERT, ZSCAN2,
PTGS2, PWP2, ARHGAP18, TNFRSF25, CAMK2A, STAC2, PRKD2, SBF2, STK4, ACBD3, SOSTDC1, SACK1A, PMF1-BGLAP, TMEM179, CYP2R1, LSR, HLA-DRA, FNDC3B, RNF128, SLC27A4, MAP4K4, WNT16, FREM2, TMEM80, RAET1E,
PAPLN, ATOH8, FOXO4, RABL3, PREPL, PSMB6, CCS, EIF3D, FUBP3, ZBTB10, CEP85L, SNF8, SIVA1, ITM2A, OR6Q1, KRT20, AKT1S1, AQP10, RFX8, FCGR3B, KAZN, ACKR2, CD274, FBXW7, ATP11A,
SIRT1, RBM48, MORF4L1, GPR75-ASB3, PCBP4, CGB8, MRO, JAG1, ADAMTS3, NBPF26, CDK5RAP3, B3GLCT, SLC15A3, APPL2, SPRN, WWC2, HSPA1A, CLEC7A, MYBBP1A, ANAPC4, COX7B, MPRIP, BLK, LAMTOR1, APBB2,
NMI, ALDH1A1, FLCN, CRIM1, CHD3, GLTPD2, SLX9, COX7A2, SNX33, UTRN, ZFPL1, BTNL3, HERC5, GPR135, ZNF816, ACOT13, ENSA, SMARCB1, CTSD, DMRTC1B, METTL25, CAMK2N1, NYX, RAB6A, FHIP1A,
CCDC124, DNAJC16, TUBE1, DCAF12L2, HPS6, GPA33, USP13, GRIN2A, IFNA7, HSPA4, MLC1, KLHL40, METTL23, ANAPC1, CDCA7, UBA2, NOXRED1, ITGA4, KCTD10, SPDYE3, CELF1, TIMM21, SPATA9, CPA1, KRTAP20-2,
DNAJC9, RBM12, PPP2R3C, POLR2B, L1TD1, ZNF428, AIF1L, UPF3A, PLLP, CARD6, ANKRD13B, FILIP1L, SLC24A1, VWC2L, SLF1, ZXDB, PSORS1C2, ZNF852, RFXAP, PLCB2, LTA4H, IDE, ESRP2, RESP18, ZNF813,
PLPPR1, LIMS3, USP48, GAB2, S100PBP, LY86, ZNF267, MEIS3, ERBB4, GJB5, UMODL1, LUM, NAGA, ZNF567, RHOU, CAB39, UBE2V2, ZNF765, SLC25A31, MLNR, ANKAR, LIPJ, BORCS5, CCDC62, RBPMS2,
ARL10, ZNF544, ARL2, RSL24D1, FOSB, H2AC11, CD177, RHBG, ZNF630, CTNS, PSMD2, TCF7L1, PATZ1, RNASEH2C, SLC2A13, RIMBP3, H2BC1, GTSF1L, ZFAND1, GZF1, DENR, RSKR, RCE1, TIPE2, USP15,
TOM1, GORASP2, SART1, PTHLH, PROC, GTF2I, CELA1, EFNB1, HTR3A, UBE2K, CHTF8, MYCBP, ABHD17C, MRPL39, OSBPL3, TCTN3, SHB, ZNF219, PLEKHA1, CDCP2, AK8, CD109, SH3GLB2, NCEH1, MMP28,
DOCK1, VTCN1, PDK4, MAP4K5, CFHR5, CETN1, TTF2, TEX55, NUDCD3, UNC93A, PRKN, PPP4C, CACNG3, TMUB2, LY6E, FANCF, OSGIN2, EIF4E2, ZNF846, PPP4R1, SLPI, SPOCK1, FLRT1, TOB2, CCDC6,
SAMD4A, KGD4, RNF25, LPAR4, TANGO6, GSTA2, EMC9, CDK12, PRND, BBS2, DEFA3, FOXJ2, KHDC3L, SEMA4F, ZNF185, AP1G2, MMP2, CYB561D2, KCNJ18, ALG14, TEX13B, DACH2, SESN2, SCRG1, IL2,
BABAM1, CNOT8, FOXA2, VPS13D, IYD, MRPS16, PPARG, RAB24, SNAP25, ANKRD26, ABITRAM, PRIM2, KANK4, SNX4, TRIML2, JMJD7, MAP3K14, GPR75, UGT3A1, SMOX, ZNF550, NCK2, HTRA2, PPP6R3, GLT8D2,
MMACHC, SEC24C, GCNT1, CHAMP1, SPARC, MBTD1, TMEM45A, TMEM237, TBC1D10C, CTSV, LEF1, ZC3H6, OR51B2, DDIT3, SNRNP48, NOD2, ZNF689, ENDOG, PRPF19, CDHR1, HSPB1, MYCBP2, GLIS3, KIF2C, R3HDM4,
SDHC, MOB1B, ZXDA, EDEM1, GALK2, SIRT7, CDC42SE1, CCNQ, ALKBH7, UGT1A3, ARSD, OR9A4, RPS14, MRPS18A, C2CD5, SELENBP1, C1QTNF8, RASSF3, TRUB1, IQGAP3, KRTAP9-2, CDK8, GPBAR1, AHNAK2, KLRF1,
RTN4RL1, SRP68, TMEM263, NIBAN1, ALOX12B, ZZEF1, RPL18, SCGB1D1, MANBAL, NMRK1, SIMC1, DNAJC24, UBAC2, ZNF284, TFF2, ERMARD, PPP1R2C, WFS1, ARSL, TINF2, SOS1, P2RX1, PLPP5, BANP, CHRNA6,
POLR2C, HCFC2, SLC25A26, CA5A, TJP1, GGCT, SMIM15, RAB29, ANKRD11, ENPP1, AZIN2, SRSF2, CDC34, DDX55, GJB2, TRAF1, MAPK9, IGSF9B, CRISP3, REV3L, SF3B3, SYNE1, RASGRP2, WDR45, NDUFC2,
FMO5, PCYOX1, NAIP, GRK6, TMEM63A, TCEA3, KRTAP4-1, SELENOH, OR1K1, SCO2, NAV1, SRBD1, ACKR1, EPHB2, PURB, NFYB, STON1-GTF2A1L, CDC45, NLRP3, ACE, ALPG, OGFRL1, HPN, CYTIP, RAB1B,
KIF18A, PLEKHG4B, H3-3B, MIOS, WDR43, OTUD4, ZFP37, JPT2, NSMCE2, PBXIP1, CALY, SPATA2L, GSTA4, CYP4F3, ZFPM2, TCERG1, LOXL2, MINDY4, ABHD8, ABCG1, B3GAT2, KCP, TNFRSF21, RGPD8, BAG3,
SLC30A2, DCUN1D1, ADGRL2, TMEM174, FZD1, MCM9, LYRM9, CYB561A3, HNRNPA0, MREG, HSCB, CNNM3, LRRC8E, RUVBL2, MOB1A, F2RL1, DNAJC1, SUGT1, SFT2D2, LETM1, ADARB1, VAMP1, ALDH4A1, AHCTF1, AK7,
TTC39A, CHPT1, AMZ2, MORN4, LRRC1, WDCP, WBP1L, MAP3K6, GLRX2, CACNB2, ZNF276, RFWD3, DDX39B, FOXP2, ZNF814, ARR3, DIRAS2, PCDHB6, FOXS1, C1QA, SELENOI, YTHDC1, MATN2, MDGA2, HPX,
GMDS, LMO1, PTS, STAT3, HSPB8, NUDT12, SLX1B, RASGRF1, FGFR1OP2, ACLY, ZNF518A, ATIC, PSMC5, LRP8, EI24, KLK11, EMX2, STX12, NEUROD6, SLC10A1, CASP3, PYGM, KCNN4, COL17A1, CHST12,
MB21D2, HIC1, TBX21, DEPDC1B, S1PR1, FIS1, RBM44, ZNF804A, MYL6, KRT71, GFI1, CKS2, NLRC3, ELANE, ZKSCAN1, FATE1, ELOA2, SLC47A2, MARVELD3, TLE6, CACNA1H, TESK2, FGF3, PLCB1, P2RX6,
XPNPEP1, PFAS, GAL3ST3, INIP, OPALIN, C1QTNF7, TPPP, ZCRB1, ERAP2, H2AC19, GRID2IP, MCMDC2, BMP7, TMC6, NUDT9, STK39, PLD5, RMI1, BID, MTR, NDUFAF4, CPO, PPP1R3D, GUK1, ODF2L,
DHRS7, STARD9, CD79B, TTPAL, C8A, SMIM17, SYPL1, MALSU1, OR5A2, PAN3, ADD3, IL10RA, SERPING1, PSTPIP1, ACRV1, CYSLTR1, CDK5R1, FXYD2, TMEM43, VPREB3, APPBP2, SLC6A11, ATP6AP2, EPHB6, CYTH4,
SMIM13, TFF3, ZCCHC8, HACE1, CHRM4, XBP1, PCBD1, EZH2, IL4, ZNF600, GUCY1A1, FAM124B, RPUSD3, AVPR1A, ADAM11, SACK1G, LHX8, ARMCX6, PARP8, NFYA, TIMM17A, EFNA3, CLEC10A, PPCDC, ZBED3,
VHL, DAZ2, KPNA4, FYB2, STAG3, PPM1K, OSBPL6, ZIM2, OLFML1, MST1R, ZBTB41, SPHKAP, SLC16A7, MVB12A, GADL1, MRPS17, ZNF443, SERTAD4, ZNF384, PLK1, ARL4D, MMP19, ZXDC, SLC22A1, ETV4,
NEURL2, DNALI1, PTGIR, ZNF480, AK6, CYP2B6, RBM12B, CLCN6, JOSD2, PROK1, SEMA3D, SYNCRIP, ARHGEF18, CLPS, GATD3, H2BC9, ZNF580, FIZ1, TMIGD3, GPR65, MMP24, IGF2BP3, CALCA, ZBED4, COL2A1,
TMEM165, SHQ1, PMVK, ABL2, WHR1, KCNQ5, GTF2H3, LIX1, ZG16, VIPR2, HNRNPA2B1, NPPB, AADAC, PRKCG, POLN, ALYREF, DAB2, GATAD2B, C5, IDH3G, TET1, PI16, NPHP1, PRMT7, ENTPD4,
FBXO9, DUS4L, KIFC1, PAPOLB, TCFL5, SRP9, SLC17A1, MECR, PRORP, MEI1, SNX5, CD46, POLM, NNT, MAP1LC3A, ARSK, LAMTOR3, ZNF835, UBE2W, PIGW, ALDH7A1, NDST4, TLE1, PARP9, CENPB,
LSMEM1, ASMTL, COPB2, NTAQ1, ZNF582, SPATA17, WDR81, ZNF286A, PIGM, DUT, MDFIC2, NCKAP5, DCTPP1, GABRR2, NBPF11, ARHGAP42, PLAAT4, DTX3L, CD248, TMX4, ZPBP2, DMRTC2, FARSA, OR10C1, RNF115,
IQCF1, RHEX, TBC1D25, TBC1D7, GNG5, FKBPL, ZNF585B, ABHD16A, MATN3, ALKBH5, NFATC1, EXOSC6, SERPINE2, UBE2Q1, TMEM232, DNAJC5B, MMP3, OPRPN, LAMP2, PSMF1, RABL2B, VSNL1, SDHD, ABHD3, CPEB3,
PNMA2, CHAF1A, FASTKD3, STXBP1, ALDH3B1, DEFB106B, TUT1, RDX, PAQR5, ZNF598, HOXB13, CLMN, NDUFV1, SMURF1, ALG10B, NIPSNAP1, STPG4, ZBTB3, CCDC80, TIMM22, ADIRF, ACP7, COL3A1, MCF2L, MYH1,
EFNB3, MMRN2, RNF43, CXCL5, TNIK, SAMD11, ADAMTS6, TLR5, MTREX, PSIP1, ANGPTL2, NEXN, SLC25A11, OPTN, FANCC, PRR12, SPPL2B, IFNA21, OVGP1, APOA4, CC2D1A, PRPF6, KERA, ZNF721, FGD1,
STAT5B, CPNE3, ZNF257, SNX16, MN1, TMEM39A, DLX5, COG1, BIN1, IPO9, DYM, CTRL, DNAJC13, STMN2, DLGAP5, SAXO4, PDCD7, ZNF571, SLC39A6, TBC1D4, SLC13A5, AUTS2, ENTPD1, NMS, MYO1E,
KCNAB2, ANP32A, MEF2A, ANOS1, GIMAP4, GSG1, MTG1, TMEM94, SLC25A37, DDB2, ULK2, FOXRED2, DUSP9, RAD18, CIART, KLK1, SECISBP2, ZC2HC1A, COG6, GOLGA8A, MAGEA3, ANGPTL1, TBC1D23, VAX2, CDHR3,
PCMTD1, UBL4A, MS4A15, HAGHL, NAB1, NCF4, CNOT1, CTAGE6, IFNW1, RRBP1, ANXA13, CSE1L, DYNC1I1, OXR1, NCLN, CCDC59, SSPN, RAB3IP, GTF2F2, PLCXD1, CRACD, CXCR2, KIR3DL2, TLR6, TIMCC,
SMAD2, PPP1R1B, DPY19L1, MAGEB1, CSH2, P4HTM, EPHB3, RHOXF1, TNFRSF8, SLC23A1, SAXO6, LAMB1, RPN2, S100A14, CPSF3, IMPDH1, PCGF6, TIGD5, RANBP9, YRDC, FAM234A, AP2S1, KLRG2, CIB2, GLYCTK,
SLC38A2, NEUROD4, THSD4, NKX2-8, SFXN5, NCKIPSD, RTP2, SLC18A1, POU2F2, CILP2, REC114, HMGA1, TADA2B, DNAJC4, SLC35F5, LCE6A, RBPJ, TEX101, GIT2, CASKIN2, ZBTB42, PLCD3, ORC3, ITLN2, COX6A1,
FKTN, RGSL1, CKAP2L, GPR61, CMTM7, PALM2AKAP2, NAXE, STAG2, HAO1, B4GALT6, TRIML1, PGR, HCAR1, GTSE1, H1-7, MRPL24, GPR183, NLRP12, IFNGR1, ZFP64, RMND5B, RMDN1, MDM4, KCNK9, B3GNT2,
CPLANE1, EEF1AKMT2, HAPLN1, INSC, FZD10, SENP2, CD99, PDAP1, POLD1, TAB1, GPR37, ATP8B2, BDKRB2, TM4SF1, CELF4, SPSB2, PAIP2, PPFIA3, TTC28, SFMBT1, ZER1, YKT6, PFDN6, ERAL1, GLCCI1

Gene set: WHOLE BODY
